Transcription factor: ZNF280D (zinc finger protein 280D)
Species: Homo sapiens
Database: ChEA3 tissue library, hematopoietic
Content: genes co-expressed with the factor in samples of this tissue

Co-expressed genes (300):
NECAP1P2 TAF13P2 RPL12P9 POU2AF3 RP11-475I24.1 MDM2 AC006427.2 STK38 DUXAP8 UEVLD BIRC2 USP9YP14 HLA-DOA AC092798.2 CALCB ATP9B DHODH PSEN1 POM121L7P SPDYE7P RAB11FIP1P1 GAGE12B MPPED2 SLC25A36 GLIPR1L1
PPFIBP1 RPSAP36 PUM2 RP11-108M12.2 PCDHA9 CDIN1 UBA52P7 B3GAT2 RP1-179N16.3 RP11-532L16.1 COPB1 PPP1R3F BTBD8 TPTE2P2 NPY6RP PRH1 AL354822.1 SESTD1 DMPK FAM117B TBL1XR1 RP11-325O24.1 TTN ANTXRLP1 EFHC1
DELEC1 ZNF486 MYLK3 DCLK3 KIF27 SRD5A1 DR1 TRPV6 CEP250 SAA2 GPM6B RPS20P33 RAB11FIP2 RPSAP24 ZNF229 NCOR1 OAZ3 CD58 ZNF683 PCNX4 AL365202.1 SPATA6L GLP1R DLGAP1 CREB1
NXNL2 IFT74 KCNE4 IL3 AC010141.8 OR2AS2P RSPH10B TMEM41B RSPH10B2 RP11-749H20.3 MGAT4C RFX7 KIR3DX1 KLHL7 ATOSA RP11-536P16.3 SSTR2 ARID1B RPS29P25 SHISA9 BTBD3 PCDHA4 RP1-73A14.2 POLR1G ASTN2
ADAM32 GLB1L3 CSTPP1 FSIP2 RPRD2 ARMCX4 KCNJ6 WDPCP APOBEC3H AMER2 TRAPPC3L GPHRB ABCC9 FGF13 MTRFR ZNF91 L2HGDH CX3CL1 RP11-797J4.1 HYCC2 NTRK3 RBMY2UP RBMY2YP RP11-20E23.1 EGFL8
NLRP8 PRKAA1 ANKRD62 KRTAP8-1 CCDC144A RP1-206D15.5 CYP4F8 UIMC1 TMEM145 NEDD4 EPB41L4A PHACTR3 INTU SULT1B1 RP11-574M7.1 CFAP69 RFTN2 IMPA1 KCNV1 RP11-93B21.1 KPNA5 CDKL5 HAMP PGBD2 DNAH11
HSFY1 MTFMT XRCC2 ATF7IP DGCR5 SPTLC3 GAB1 FOXD4L5 EFHD1 PDP2 IYD SLITRK5 CCDC144BP GRAMD2A OR5AK3P ARL13B SRSF12 ZC3H11D RPS21P4 USP9YP16 GALR1 ABHD18 FBXO15 TPRXL FCRL5
AP002962.1 INKA2 RP11-159D12.5 RP11-432M8.10 OCLN SPINK13 EFCAB6 RP11-432L12.1 POF1B TPTEP1 SPEF2 AC000095.12 TEX35 SH2D3A PTPRQ ZBTB8B ABCB5 LIX1 E2F6P2 YWHAQP5 OPHN1 RP11-80F22.16 GPR157 CH507-9B2.1 SCD5
C9orf72 REXO1L1P OLA1P3 AP000350.7 RP11-248E9.4 RP11-715F10.6 OR56A1 CLN5 RP11-611O2.3 TENT2 CYP51A1P1 DUXAP9 SLAIN1 C17orf75 EFCAB12 A1BG RP11-467J12.4 FNBP1P1 MIPOL1 PRR5-ARHGAP8 ANTXRL GTF2IRD2 NUDT9 CYP4F11 ADGRF1
RPL34P29 MORC4 CDY15P RP11-468N14.7 EYS FTLP6 SZT2 RP11-745K9.2 MYCBPAP WTIP RP11-272M24.2 GRIN2B TMEM182 SIGLEC11 TRPM4 CPT1C RP11-536C10.15 DISP2 OR8L1P VENTXP2 PKD1L2 RP11-1E11.2 AC006366.3 CCBE1 AC073055.2
DAPK2 ADAMTSL3 MAGEA10 KCNJ5 HADHB AC008173.1 RP11-78E6.1 LURAP1 DOCK8-AS1 PLPP2 RPSAP39 TIGD1 ZFP14 RP11-1396O13.13 DEFB103A ZNF793 CNTN6 NPAP1 GLRA3 TMEM45A DNTT DNAL1 RP1-91N13.1 DNAH7 PCDHB1
RP11-484L7.2 GADL1 ZNF736P5Y NOS3 RGS13 RP11-617J18.1 TBC1D8B RPAP2 MRPL57P7 ANKRD30B DEFB103B ELOCP9 GATAD1 EYA1 TSPAN10 CLIP1 DEFB108A AC008565.1 ARHGEF15 MAB21L3 SLF1 ABCA17P RP11-467L19.6 EDEM1 KIAA1614
